Organism: Mus musculus
Source: MSigDB 2026.2.Mm, GO biological process

Members (10):
- Clec7a (C-type lectin domain family 7, member a)
- Klrd1 (killer cell lectin-like receptor, subfamily D, member 1)
- Klre1 (killer cell lectin-like receptor family E member 1)
- Tyrobp (TYRO protein tyrosine kinase binding protein)
- Clec4n (C-type lectin domain family 4, member n)
- Klri2 (killer cell lectin-like receptor family I member 2)
- Syk (spleen tyrosine kinase)
- Plcg2 (phospholipase C, gamma 2)
- Klrk1 (killer cell lectin-like receptor subfamily K, member 1)
- Klri1 (killer cell lectin-like receptor family I member 1)

Gene list: GOBP_RESPONSE_TO_LECTIN
response to lectin
Exact source: GO:1990840
